# Luminal Cell Breast Mouse

Organism: Mus musculus
Source: Enrichr library CellMarker 2024
Set type: marker genes of a cell type
Resource: http://bio-bigdata.hrbmu.edu.cn/CellMarker/

Genes (14):
- Krt18 (keratin 18)
- Pgr (progesterone receptor)
- Il5 (interleukin 5)
- Pou5f1 (POU domain, class 5, transcription factor 1)
- Prom1 (prominin 1)
- Mfge8 (milk fat globule EGF and factor V/VIII domain containing)
- Ltf (lactotransferrin)
- Elf5 (E74-like factor 5)
- Csn3 (casein kappa)
- Sox2 (SRY (sex determining region Y)-box 2)
- Krt8 (keratin 8)
- Esr1 (estrogen receptor 1 (alpha))
- Prlr (prolactin receptor)
- Nanog (Nanog homeobox)
